# central tolerance induction to self antigen

Organism: Rattus norvegicus
Source: Gene Ontology annotations
Aspect: biological process
Evidence codes: IBA biological aspect of ancestor; IEA electronic annotation; ISO sequence orthology

Tolerance induction in the central lymphoid organs directed at self antigens.

Genes annotated directly (1):
- Aire (autoimmune regulator): involved in, IBA; IEA; ISO

Identifier: GO:0002509
Parent terms: is a central tolerance induction; is a tolerance induction to self antigen
